microRNA set: AGGGACA
Species: Homo sapiens
Database: miEAA, miRBase Seed family mature

microRNAs (1):
- hsa-miR-7845-5p
